# glomerular basement membrane development

Organism: Bos taurus
Source: Gene Ontology annotations
Aspect: biological process
Evidence codes: IEA electronic annotation

The process whose specific outcome is the progression of the glomerular basement membrane over time, from its formation to the mature structure. The glomerular basement membrane is the basal laminal portion of the glomerulus which performs the actual filtration.

Genes annotated directly: involved in, IEA (5):
COL4A3, COL4A4, NPHS1, SULF2, WT1

Identifier: GO:0032836
Parent terms: is a extracellular matrix organization; is a anatomical structure development; part of glomerulus development
